Organism: Caenorhabditis elegans
Source: WormEnrichr library GO Biological Process AutoRIF Predicted zscore
Set type: genes predicted for the term from their co-expression with genes already linked to it

Genes (200):
fmil-1, sqr-1, T01E8.1, gpd-3, unc-94, mef-2, zfh-2, npr-28, syx-2, pry-1, jac-1, ZK470.2, F28C1.3, R04E5.8, unc-53, vps-32.1, scrm-1, pde-3, rei-2, F21A3.11, crim-1, klp-4, tpa-1, acy-3, F42G2.2,
sup-37, zfp-1, ptp-1, ncs-2, cebp-1, cdh-1, tmem-184, gob-1, ipla-7, mnk-1, jip-1, nhr-18, adah-1, shn-1, nhr-96, soc-2, T12A7.2, F32B5.7, dlk-1, C14A4.12, F46G10.2, pkc-1, miz-1, egl-44, gpcp-1,
unc-51, gfrl-1, unk-1, hlh-30, mlk-1, F20D1.3, toe-4, unc-9, tps-1, gbb-1, nhr-88, lin-14, igeg-1, ZK355.2, olrn-1, R11F4.1, par-1, slo-1, ttr-5, aex-3, gid-2, lin-18, unc-11, mig-39, saeg-1,
cyp-33C7, M01H9.3, hif-1, camt-1, daf-4, siah-1, nhr-126, F40A3.1, kin-2, dnbp-1, unc-14, nhx-4, gpb-1, frpr-5, tax-6, psd-1, cest-26, rab-11.1, acl-12, unc-108, nhr-130, C34F6.10, ndrr-2, azin-1, nhr-5,
bam-2, fbxl-1, tub-2, atgp-1, C32F10.4, fdgt-1, klc-2, syd-1, coel-1, frm-7, egl-8, marc-5, exc-5, ubc-8, T19D12.6, txt-19, exc-7, rege-1, H10E21.5, snt-5, ckr-2, ptl-1, B0198.3, hda-4, kcc-2,
ZK1290.13, C44H9.5, nhr-14, oaz-1, pitp-1, nhr-70, nhr-173, madd-2, F25F8.1, dep-1, lin-59, F40B5.2, ctl-2, gpa-7, K03A11.5, sma-9, tli-1, C26D10.6, ras-1, nrx-1, acy-4, F47B8.2, Y54G2A.26, ikb-1, unc-64,
pes-4, C49A9.6, plc-1, ppm-2, T28D6.4, daf-19, unc-18, mgl-2, F26F12.3, bar-1, ttm-2, nhr-4, seb-3, K02A6.3, Y43F8C.3, nhr-3, C29H12.6, daf-5, ttx-1, aakg-4, R05G6.10, dyn-1, egl-4, C18B12.4, jnk-1,
swt-1, ZC443.3, F32B5.6, M02E1.1, ptp-3, F37A8.5, kin-1, xbx-5, clp-4, kpc-1, egl-10, ret-1, lin-17, adm-2, unc-2, rskn-2, zag-1, brp-1, unc-43, ncr-1, C24A8.6, vhp-1, ephx-1, nhr-138, pck-1

Gene set: lipid translocation (GO:0034204)
